Relations of Homo sapiens BATF3 in curated interaction databases, through Pathway Commons

BATF3 interacts with AGXT (IntAct/BioGRID) [PMID 32296183]; AHCYL1 (BioGRID) [PMID 33961781]; ANKHD1 (IntAct/BioGRID) [PMID 28514442, 33961781]; APPL1 (IntAct/BioGRID) [PMID 25814554]; ARID1B (BioGRID) [PMID 33961781]; ARIH1 (IntAct/BioGRID) [PMID 28514442, 33961781]; ARK2N (IntAct/BioGRID) [PMID 28514442, 33961781]; ATF2 (BIND/IntAct/BioGRID) [PMID 12805554, 20102225, 23661758, 28514442, 33961781]; ATF3 (BIND/IntAct/BioGRID/HPRD) [PMID 12805554, 20102225, 20211142, 23661758]; ATF4 (BIND/IntAct/BioGRID) [PMID 12805554, 23661758]; ATF5 (BIND) [PMID 12805554]; ATF7 (BIND/IntAct/BioGRID) [PMID 12805554, 28514442, 33961781]; BACH1 (IntAct/BioGRID) [PMID 28514442, 33961781]; BACH2 (IntAct/BioGRID) [PMID 23661758, 28514442, 32296183, 33961781]; BATF (BIND/IntAct/BioGRID) [PMID 12805554, 23661758]; CARS1 (IntAct/BioGRID) [PMID 28514442]; CEBPA (BIND/IntAct/BioGRID) [PMID 12805554, 23661758]; CEBPB (BIND/IntAct) [PMID 12805554, 20102225]; CEBPD (BIND/IntAct) [PMID 12805554, 20102225]; CEBPE (BIND/IntAct/BioGRID/HPRD) [PMID 12805554, 23661758]; CEBPG (BIND/IntAct/BioGRID) [PMID 12805554, 20102225, 23661758]; CREB3 (BIND/IntAct) [PMID 12805554, 20102225]; CREB3L1 (BIND) [PMID 12805554]; CREB3L3 (BIND) [PMID 12805554]; CREB3L4 (BIND) [PMID 12805554].
BATF3 interacts with CREB5 (BIND/IntAct/BioGRID) [PMID 12805554, 28514442, 32296183, 33961781]; CRK (IntAct/BioGRID) [PMID 25814554]; DBP (BIND/IntAct/BioGRID) [PMID 12805554, 23661758]; DDIT3 (BIND/IntAct/BioGRID) [PMID 12805554, 20102225, 20211142, 23661758, 25416956, 32296183]; EEF1B2 (BioGRID) [PMID 33961781]; EEF1D (IntAct/BioGRID) [PMID 28514442, 33961781]; EPAS1 (BioGRID) [PMID 23661758]; FOSL1 (IntAct/BioGRID) [PMID 32296183]; GAPDHS (IntAct/BioGRID) [PMID 28514442, 33961781]; GOLIM4 (IntAct/BioGRID) [PMID 28514442, 33961781]; GOPC (IntAct/BioGRID) [PMID 28514442, 33961781]; GPATCH2L (IntAct/BioGRID) [PMID 32296183]; HLF (BIND/IntAct) [PMID 12805554, 20102225, 23661758]; IFIT2 (IntAct/BioGRID) [PMID 28514442, 33961781]; JUN (BIND/IntAct/BioGRID) [PMID 10878360, 12805554, 20102225, 23661758, 25609649, 28514442 and 2 more]; JUNB (BIND/IntAct/BioGRID) [PMID 12805554, 20102225, 20211142, 23661758, 28514442, 33961781 and 1 more]; JUND (BIND/IntAct/BioGRID) [PMID 12805554, 20102225, 28514442, 33961781]; MAFF (IntAct/BioGRID) [PMID 23661758]; MAFG (BIND/IntAct/BioGRID) [PMID 12805554, 23661758]; MAFK (BIND) [PMID 12805554]; NFATC2IP (BioGRID) [PMID 10878360]; NFIL3 (BIND) [PMID 12805554]; NPTX2 (IntAct/BioGRID) [PMID 28514442, 33961781]; NRDC (IntAct/BioGRID) [PMID 28514442, 33961781]; PGR (BioGRID/HPRD) [PMID 12101239, 12650714].
BATF3 interacts with RAD18 (IntAct/BioGRID) [PMID 28514442, 33961781]; RHOXF2 (IntAct/BioGRID) [PMID 32296183]; RTL6 (IntAct/BioGRID) [PMID 28514442, 33961781]; STAT3 (IntAct/BioGRID) [PMID 25814554]; TARS3 (IntAct/BioGRID) [PMID 28514442, 33961781]; TEF (BIND) [PMID 12805554]; TLK1 (IntAct/BioGRID) [PMID 28514442, 33961781]; TLK2 (BioGRID) [PMID 33961781]; UBE2R2 (IntAct/BioGRID) [PMID 28514442, 33961781]; USF1 (IntAct/BioGRID) [PMID 28514442, 33961781]; VARS1 (BioGRID) [PMID 33961781]; ZBTB10 (IntAct/BioGRID) [PMID 28514442, 33961781]; ZIC1 (IntAct) [PMID 32296183]; ZNF451 (IntAct/BioGRID) [PMID 28514442, 33961781].
BATF3 is in a complex with ATF2 (IntAct) [PMID 14681455, 20102225, 23661758, 28186491, 31799611]; ATF3 (IntAct) [PMID 14681455, 23661758, 28186491, 32922364]; ATF4 (IntAct) [PMID 14681455, 23661758, 28186491, 28566324]; BACH2 (IntAct) [PMID 14681455, 23661758, 28186491]; BATF (IntAct) [PMID 14681455, 23661758, 28186491]; CEBPA (IntAct) [PMID 14681455, 23661758, 28186491]; CEBPB (IntAct) [PMID 14681455, 20102225, 23661758, 28186491]; CEBPD (IntAct) [PMID 14681455, 20102225, 23661758, 28186491]; CEBPE (IntAct) [PMID 14681455, 23661758, 28186491]; CEBPG (IntAct) [PMID 14681455, 23661758, 28186491]; CREB3 (IntAct) [PMID 14681455, 20102225, 23661758, 28186491]; DBP (IntAct) [PMID 14681455, 23661758, 28186491]; DDIT3 (IntAct) [PMID 14681455, 23661758, 28186491]; HLF (IntAct) [PMID 14681455, 23661758, 28186491]; JUN (IntAct) [PMID 14681455, 23661758, 28186491, 28659618]; JUNB (IntAct) [PMID 14681455, 23661758, 28186491, 28659618]; JUND (IntAct) [PMID 14681455, 20102225, 23661758, 28186491]; MAFF (IntAct) [PMID 14681455, 23661758, 28186491]; MAFG (IntAct) [PMID 14681455, 23661758, 28186491].